KMT2B (lysine methyltransferase 2B) (part 8 of 8)
Homo sapiens, GTRD 20.06

Method: at least one ChIP-seq meta-cluster of the factor in the promoter, -1000 to +100 bp from the transcription start site

Bound genes, continued:
INPP5B, ZNF606-AS1, ENSG00000263063, ENSG00000263884, AL591222.1, ENSG00000280157, CARM1, TMEM52B, TRIM50, ABCC3, SEC14L5, AC119677.1, AL365295.1, RAI1, STOM, ENSG00000279029, JAGN1, FGD6, CALHM5, CACNB2, INTS6-AS1, PRR14L, ENSG00000259080, KHDRBS2, CDV3,
ENSG00000275559, ZNF155, HSPA4, GFRA2, SPRED2, ENSG00000165121, AC137630.3, AL133304.1, RBM10, AP1S1, JOSD1, JAKMIP2, ZNF682, CASC2, PARP1, OARD1, MIR4466, Vault-3, ZKSCAN2-DT, AC138123.1, PRR29, SMYD3, CDCA7L, ENSG00000274269, DPP10,
LINC02541, LILRA5, RXFP3, GPT2, MAN1B1-DT, RNF144A, NFE2L2, RARB, AC068025.1, ENSG00000227540, EIF3J-DT, RPAP3, DBN1, UGDH-AS1, SNX11, EP400P1, ZNHIT3, ZNG1A, PARP8, CITED1, KDM5A, FRAT1, SEC23A, YIPF3, EEPD1,
RBM47, HM13, STMN1, TUBB8P7, KDM6A, SETD3, ABL2, ITPR1-DT, CHPF, SDSL, RN7SL630P, ULK2, LINC00051, ADAMTS9, ENSG00000267550, LINC02583, AC022098.2, ENSG00000283411, ENSG00000272298, SENP3, LINC01646, AC005786.2, ENSG00000269646, CAPN10, AC091965.1,
CIAO2B, FBXO31, ENSG00000277859, SNORA26, TXNDC5, TXNRD2, AC012531.1, RSPRY1, ABHD3, ENSG00000279925, MYH11, AKAP8L, PPP2R2D, ENSG00000272057, ARL6IP5, BCAP29, ENSG00000276233, FAM227B, ANKRD20A8P, BRK1, RN7SL592P, ALKBH6, AP005432.2, HUWE1, HECTD1,
AC005342.2, POLR1C, LINC01998, SNW1, LINC01431, NOM1, GNAQ, CREB3L4, CELSR1, SOX5, LINC02202, LRRC46, METTL2B, CLCNKB, CNDP2, AC011005.4, SNORD30, CFLAR-AS1, HHIP-AS1, ENSG00000233396, MIR142HG, CORO7, AL133481.1, TOGARAM2, ENSG00000152926,
DPYSL3, MFAP2, SNX9-AS1, MEAK7, RTN4RL1, AC011483.1, LGALSL, AC090948.2, ENSG00000100101, ARIH1, SPART-AS1, CYP39A1, MTSS2, GATAD2A, AP004609.3, TEX48, USP46-DT, MAP3K9-DT, DEPDC5, ABCC2, AC007250.1, ZNF575, RNU2-17P, AL356017.1, CCDC9,
KIF14, SESN1, IRF2, MCIDAS, ENSG00000211674, PIGO, HELQ, LAMB3, RNU6-117P, ATXN1L, ENSG00000274293, MFSD8, ENSG00000259788, SLC39A7, NFIC, PLEKHA4, SPIRE1, ENSG00000276100, LINC01703, ZNF76, CYP4F3, RPL29, ENSG00000265118, CFAP298, ENSG00000242337,
TMEM59, ST3GAL2, SLITRK3, ENSG00000216624, RIPPLY2, SSR4P1, CFAP298-TCP10L, ZBED11, DEPDC4, BLTP3B-DT, CTIF, RLIG1, CCT6P1, ZNF708, FSCN1, METTL27, BACH2, NAA35, BHMT, SDHA, LINC00847, MIR4453HG, MIR33A, SERINC4, ENSG00000250159,
MIR5688, ENSG00000253552, DHPS, CHST9, AC005381.1, PPP1CA, LINC01140, TXNRD1, C1orf87, CTSL, NIPA2, RBM41, SRGAP3, LINC01781, FKBPL, ENSG00000231529, RAB7A, DANCR, ENSG00000267395, SNORD67, ENSG00000257883, TBX21, NGLY1, RNVU1-18, MFHAS1,
MSX2, AC104532.2, PSMB11, JARID2-AS1, INTS9, TEDC1, ENSG00000176654, BHMT2, RLBP1, ENSG00000228261, RN7SL738P, CHD1, WDR54, MLF2, AGPS-DT, ENSG00000224322, LOC124903852, GRAMD1A, EMC7, PRICKLE1, ENSG00000230313, ARMCX2, NFIL3, AC145207.2, MYO19,
ENSG00000270177, ENSG00000236408, ENSG00000253669, SLC35F4, DCLRE1B, TSPAN1, GIHCG, AC211433.2, SLC61A1, RASSF7, TSPAN13, HOXB7, AC009961.1, CELF1, PLAT, ASF1A, ENSG00000226900, FBXO7, CELF6, ENSG00000271027, STIL, GPR137C, ZNF350, YTHDC2, PARP6,
CDK19, TSN, LINC02593, TMEM177, DDX19B, ANKRD13D, CCDC117, AC007950.2, OST4, AC241644.3, RSPH4A, BSX, AMIGO1, SESN3, IRF2BP1, WDR3, AC002310.2, AL078587.1, PPP1CC, FH, RESP18, ENSG00000277469, MIR222, SIGMAR1, PTPN14,
USP47, POLA1, ENSG00000260455, PGPEP1, AC015912.3, RN7SL98P, PRSS56, DTYMK, SERINC1, UCHL3, TBX3, EYS, RFX1, ENSG00000283138, COPA, RAB28, ADCY9, ILDR2, AC100778.3, PRICKLE3, AKNA, RNF139-DT, BEX3, GNB1-DT, EIF1B,
ABCB1, MIR3143, CHMP1B, CXCL1, ENSG00000260007, ENSG00000204055, KTN1, RCOR2, PPIB, KTN1-AS1, NOL8, TNFSF4, RNF150, LCN2, TMEM18-DT, ENSG00000258474, FANCD2P2, C4orf36, EMG1-1, ENSG00000258018, VIM-AS1, ENSG00000276206, KCTD13, ZNF232-AS1, TF,
SGO1, ENSG00000248821, PFAS, SNORD83B, LINC01234, CANX, ENSG00000279821, TBL1YP1, LRRC37A, AL663074.1, MYZAP, NEDD9, ZNF142, LRRC37B, TXNRD3, SPART, PPM1B, ENSG00000201428, RALGAPB, DUSP18, MAP3K2-DT, DDR1, ATAT1, ENSG00000182109, BOD1L1,
ADGB-DT, ENSG00000203307, CENPL, RPL37AP9, PRSS30P, QSER1, ENSG00000213981, TRIM59-IFT80, EWSAT1, FOXC1, LAMTOR2, AP3S2, RRAS2, GALNT14, NRAS, CREB1, QTMAN, LINC00886, ENSG00000280778, LINC01910, USP41P, STARD13, NACA4P, MUSK, SGSM2,
WDR93, WBP2NL, MLF1-DT, DSTN, ZNF385B, ENSG00000234017, ENSG00000229652, FXYD5, GALK1, METTL17, C6orf47, SLTM, VIRMA-DT, ENSG00000226239, ZNF114, EOLA2, MAPKBP1, ENSG00000256100, FAM162A, OIP5, CSF1, ENSG00000214265, NR1D1, ESAM, CCDC87,
TUBA8, MIR548AQ, ENSG00000273047, METAP1D, PLK1, ARIH2OS, ENSG00000256913, SAYSD1, MIR425, AC108751.4, SCAF4, SNORD50B, TNRC6B, ZNF433-AS1, ENSG00000269533, AC127496.5, RPL36AP34, POLR2G, SCPEP1, BTF3, PNRC1, ZNF805, HK2-DT, NOVA2, ENSG00000259132,
LINC00216, AL158151.3, DCTN4, SPNS3, ENSG00000253603, JAKMIP1-DT, CCDC178, HINT1, EMC4, ENSG00000256407, SDAD1P1, RN7SL525P, RRN3P1, SLC25A15, Z98752.4, FOXP4, FLNA, SULT2A1, ENSG00000267598, NFE4, ENSG00000230571, RC3H2, CD300A, ZNF724, TTC17,
VPS26A, TRIM54, C22orf23, ENSG00000227014, PLD3, EHHADH, KREMEN1, HOXA10, MCM9, PDCD2P1, LOC100420008, MPRIP, AC105219.2, SAAL1, ENSG00000251203, CDC25B, PEX3, ENSG00000255968, AC138932.2, PANK2, TFAP2C, POGLUT3, FERMT2, MTCH2, TACC1,
ABCF2, DDX20, NDUFA8, SNORD58A, RNLS, BTBD9, SRSF4, LURAP1L-AS1, GTF3C1, DCAF4, TBC1D10B, UTP11, ENSG00000226644, MSLNL, TXNL4A, NDUFS6, SNX1, WDR77, ENSG00000261471, ENSG00000272068, ATP2A1-AS1, NBR2, AP003064.2, FAM78A, NUS1,
EPB41L5, AC092813.2, EPAS1, NAPG, TMEM144, KPNB1-DT, SNAP29, ENSG00000273154, AL121820.2, LRRC7, AP002770.1, ENSG00000271361, TMOD3, ENSG00000276087, SLC36A4, AL031733.2, LMCD1, ZMYND8, AMDHD1, GTF2H4, C11orf21, MAP1LC3B, SMARCC1, LCOR, CHEK1,
REX1BD, ATP5PD, LOC105372430, ENSG00000273084, CRYZL2P, FASTKD2, NME4, FOXN4, ACSS2, UBE4A, LINC01285, ENSG00000176659, HOXB3, HNRNPUL2-BSCL2, BIN2, ASB8, AL512604.3, TOR1AIP1, MORN3, LSM11, AL442638.1, SLC20A1, INTS6L-AS1, ACOT7, FKBP9P1,
AC015871.4, ENSG00000262681, ENSG00000269181, ENSG00000223416, CUBN, CKAP2L, FCRL6, FBXO5, GTPBP6, ACTN3, LMNB1-DT, APBB3, ENSG00000280129, AC139149.1, RNU5E-6P, GBX2, POLH, BAZ1A, PPP1R16A, KCND3, RNU7-60P, TRAJ54, RPLP2P4, RNU1-123P, GFI1B,
STARD3NL, UBXN11, PITX1, AC034102.3, FHDC1, CASP7, ZBTB7B, ENSG00000234336, GEN1, CHAF1A, ZIC3, KCNIP3, RNU7-200P, ENSG00000272562, TBC1D22B, MPDZ, KISS1R, ENSG00000237879, ENSG00000283245, ENSG00000274836, TRPC7, YIPF2, ZNF45, BSN, TEN1,
ENSG00000273340, IER3IP1, GLB1L3, MECP2, SETX, ENSG00000234927, CBLN1, AL022157.1, FTH1, AL008635.1, PCID2, CSRNP1, TANK, HNRNPC, AL603840.1, BARX2, KAT14, MLKL, POLE, CLDN12, CCDC169, FAM86MP, ENSG00000278893, ZNF747-DT, HSCB,
CAMP, FLJ33534, RASEF, AL354811.1, ENSG00000279840, CDH23-AS1, ENSG00000267191, ZNF215, FAM47E, RBPJL, IL27, ENSG00000230402, LTB, SEC61B, AHCTF1, TRIT1, RPL9P2, GEMIN8, PDGFD, ENSG00000266929, CHURC1-FNTB, PHC1, ENSG00000258887, ENSG00000274874, ZNF845,
TRAPPC1, ENSG00000234281, PASK, CACNA1H, ZBTB9, FAR1, SLC30A7, AL161421.1, ENSG00000236862, LOC101929657, GPAT4, TMEM107, ZKSCAN7, SNORD59A, LETM2, LINC01849, S1PR2, ENSG00000228141, AL020994.3, HIP1, ENSG00000215158, ZBTB34, MIR4669, HGH1, C19orf33,
FBXO27, SRA1, SRP14-DT, MAPK13, GRHL2, LINC02642, ARHGAP31, ENSG00000261416, ENSG00000234147, REEP2, UNC5B-AS1, MAGI1, LINC01558, ADGRG3, AP003068.3, UBE3D, MOCOS, DCP2, SLC7A7, NFIA-AS2, ZNF354B, TLCD4, ENSG00000253919, TMEM182, GON7,
TSPAN12, MIR223HG, MYL6, RXRA, ENSG00000237494, RBAK-RBAKDN, ENSG00000280326, ERI3, AC008277.1, SEM1, RNU6-752P, AF127936.1, TMEM126A, RN7SL473P, RAB33B, NARF-AS2, AL020996.1, RPL9P22, DTD2, AP3M1, AL133551.1, PI3, NUDT6, RAB30-DT, ZCCHC12,
FAM241A, AC004263.1, ENSG00000223599, ENSG00000225760, WEE2-AS1, HSD52, IARS1, PDE4A, XKRX, LINC00251, PHLDA1, EXOSC6, GCHFR, ATF7IP2, YBX1P7, RPL19, TMEM59L, CFAP276, MTUS2, CHEK2, LINC00339, RUSC1-AS1, ENSA, SLC39A6, RBM39,
ENSG00000249650, MNT, ADNP, ENSG00000255198, BLCAP, RBM6, SNRPD2, SPATS2L, ENSG00000227543, ZDHHC7, SP100, RAB2A, RPLP0P12, THRAP3, GMCL1, FANK1, SLC25A34, STK31, HELB, ENSG00000283208, AC004471.1, GNGT1, LIG3, ZNF503-AS1, AL162231.2,
ENSG00000279809, AC003685.1, MARCHF1, RFC4, INTS6P1, RNF126P1, PAPSS1, ENSG00000236008, ENSG00000264668, TANC1, ZPBP, SSR1P2, AHCYL1, ENSG00000280571, MIR8080, TRMT13, PDZD11, AC239800.2, HSPE1, SIN3A, PDK4, RPS21-DT, WASH3P, AL138966.2, SLX4,
SPATA6, VPS37C, GARS1, IK, TCF25, ARMCX5-GPRASP2, SNRK, MIR1302-3, TP53I11, INO80C, H2BC10, OVGP1, ENSG00000215478, RCHY1, ENSG00000274760, PPP4R4, NPDC1, UBASH3B, TSLIG3B, SNAPC5, ARNT, C1orf159, SP110, ATOSA, MS4A4A,
REG4, ARRDC3, ZNF512B, NDUFB4, SELENOW, ENSG00000197536, COQ8A, SAXO1, RPS9, UNG, OAT, FBN2, MAP3K12, ENSG00000253234, USHBP1, ENSG00000279692, LOC124901405, MFN2, FNIP2, ENSG00000280187, EXTL2, COPS5, MIR4435-2, SRCAP, TSPAN15,
POLR2L, GSE1, RNA5SP304, PSME3IP1, LINC01829, MUC20, PCBP1-AS1, BCAS4, SRMS, LINC02361, LOXL2-AS1, AC105137.2, EML4, ENSG00000276229, ENSG00000261227, ENSG00000279283, TM6SF1, ENSG00000252190, CELSR2, ZSCAN21, BTN2A3P, LINC02210, ENSG00000245468, COL1A1, HADHB,
ZNF268, ENSG00000213148, ATF7, RMDN3, RIN1, FAM221B, RPP14, BEND4, DLEU2, DNAJC11, RN7SKP134, VEGFB, SLC35B1, HLCS, PIR, CALHM3, ENSG00000257512, TUBGCP6, RRBP1, ENSG00000264914, SCNN1D, LIPH, ENSG00000200084, DNAJC2, IGLV3-9,
MIR4482, RNU6-944P, NXT1, B4GALT1-AS1, ENSG00000257720, RAB26, ENSG00000214533, CTDSPL2, PPM1N, RASD2, PAXBP1, ING2-DT, CASTOR2, PIM2, SH3BP4, BRCC3, OR51Q1, RNU1-2, PPP2R5B, GNA11, ENSG00000276089, DVL2, NUP188, AC092171.4, ESD,
ENSG00000279865, PACS1, TMEM131L, AL157813.1, UNC119B, STX18P1, MAT2A, ENSG00000259380, TADA2A, PRAME, ZNF474, ENSG00000236021, IKBKE, ZNF589, RP2, TRIM51, ECHS1, FBXL6, FUT1, PTMS, ENSG00000251131, NBR1, LPP, MID2, DNAJC16,
ASH2L, AL109945.1, PLP1, AL354892.1, CDYL2, TTLL6, AP000894.4, ENSG00000271443, GALC, AIMP2, RNA5SP53, SIRPB1, RAB11FIP2, ENSG00000225205, TRERF1, MTF2, MRPL13, RRM2, MIR6775, PIGN, PLAG1, NBPF9, IGSF3, MEMO1P4, FKBP15,
AC015849.3, WT1-AS, MYO1C, PDE6D, INGX, RPS6KL1, TMEM106A, KCMF1, GFM1, ENSG00000261514, AC027088.1, GTPBP3, TINAGL1, TSHZ1, LIN28B, ENSG00000111780, NEUID, PABIR1, FAN1, SSC4D, NIPAL2, NEK5, CNGA3, ARFGEF3, SEPTIN7,
LINC00501, HHAT, CRTC3-AS1, DLG1, LY6S-AS1, ZNF91, DIAPH2-AS1, ARL5B, TFAP2E, RTN4IP1, PRKAB1, AP001453.1, ABCA8, SLC25A45, HDX, LINC02915, LOC101929609, GTF2F2, MECOM, TDRD3, PEBP4, IRS1, TENT4B, NLK, ENSG00000267314,
ENSG00000232915, IPO4, ENSG00000272273, SLC25A5, RELCH, BLM, ARF4, PPP1R27, ENSG00000237980, AMOT, ENSG00000204584, NBPF26, ENSG00000277269, IRF2BP2, GMPS, ENSG00000244300, PXDN, ANXA13, APEX1, STXBP5-AS1, IL17RA, ENSG00000272086, MMP17, CRB2, DYNC2I1,
ENSG00000272145, ZC3H11A, DCP1B, LINC01484, TP53I3, ENSG00000263682, KCNH4, NUDT22, ZNF577, BMP7, LIN9, SIKE1, TP53INP2, TAF4B, CD93, ZNF843, BTRC, AC007314.1, SRGAP2B, STRN4, TSPY26P, UBE2V1, VSNL1, LINC02719, FXYD1,
ENSG00000280046, DEDD2, ENSG00000248161, LINC01607, SPPL2B, ENSG00000265451, LOC105375224, ENSG00000227722, LNPK, LBX2-AS1, ENSG00000256073, CNKSR1, ING5, RNU7-1, ENSG00000237938, TOX3, PITPNM1, STX18, CIRSR, LRIG3, GBE1, ARHGEF7, OR5BT1P, ALG13, DLL3,
ATP5MF, ENDOV, HAAO, TOX2, CD248, MYL4, BCL2L15, NFATC4, AC022509.4, CCHCR1, ENSG00000279584, PTPN18, ADPGK-AS1, RIOK2, ENSG00000255730, NOTUM, AL121944.1, RBMXL1, ADAM12, PPRC1, SUCLA2, RN7SL621P, SHISA3, RPS29P20, PRKD1,
NFKBIE, THAP7, CHMP5, GATM, CAPSL-DT, D2HGDH, TMEM91, KAT6A, IBA57-DT, L2HGDH, MUC13, HIGD2A, TAF5L, OR1H1P, TMEM39B, VPS53, RBM7, ICE2, ARHGEF9, DPY19L2P1, NDUFAB1, RBM26, CNTNAP2, SUPT7L, ROBO4,
SERTAD1, PRKAR2B, UQCC6, ELOVL7, RN7SKP232, ENSG00000267594, AL450992.1, ETFRF1, C3orf86P, LOC105375635, ADGRB3, RPS6KA3, ENSG00000226386, MSANTD3, MARCHF7, PACSIN3, DROSHA, NME5, BCYRN1, B3GNT7, WARS2-AS1, RNU6-927P, ETV2, FST, RN7SKP130,
ZFP64, RNU6-952P, LINC02321, HCP5, TAF1D, ACTN4, AC073525.1, SNX5, TMEM140, DNAJC15, CELSR3, ATP9B, PAPPA, ENSG00000238224, AK3, ITPKA, PCOLCE2, ENSG00000281162, MAGOHB, PCLO, DLX4, MED10, ORC5, TNFRSF10C, SLC9C1,
EIF5B, ENSG00000271474, ENSG00000275386, TSR2, AL121987.1, ENSG00000238287, GINS2, AL118558.3, RABIF, ENSG00000231881, LOC124902964, CA2, FLVCR2, LOC101928782, UXT, MEX3C, IZUMO4, RFT1, MT-TW, CTXN1, NNT, TMEM14B, HRH1, URM1, MMS22L,
LINC00665, RPL5P28, WDR19, ROR1, MFF, ENSG00000283528, MEF2C-AS2, SCAMP4, ENSG00000261431, AC127522.1, ZFYVE27, LOC101927143, CCDC33-AS1, GORASP2, LOC124900439, LINC01145, SNORA24, VAMP3, MGAT4A, DICER1-AS1, CA9, ZNF721, ZNF322, ENSG00000257545, CYLD,
AC018653.1, ART1, RSPH3, ENSG00000259059, AGBL3, MRPL40, ANKRD53, ENSG00000228196, NF1, ENSG00000255292, SEMA4B, FNTA, LINC00254, RPS6KA4, VANGL1, PRPF31, MIR759, MIF4GD, MT-TC, ARL14, TMEM26, WASHC3, TPT1, AC087289.2, DHRS3,
LMBRD1, ENSG00000261645, LSG1, DOCK1, OAS3, ZBTB12, ESRRG, RPL36P10, COPS6, B3GLCT, UBB, TRPC7-AS2, WHSC1L2P, LOC317727, POM121L2, KCNC3, TRIM66, C10orf95-AS1, ZNF398, PBX3, RN7SL720P, GOLGA3, ZYX, UROD, GNG2,
ENSG00000213443, NDUFB7, SELENOF, LOC124902828, ENSG00000251675, C11orf98, TRBJ2-2, AC138932.5, NPIPB8, ENSG00000257924, APOOL, SSUH2, ENSG00000279988, AP3M2, HADHA, TOMM7, NPAT, UTP15, FCER1G, KCNB2, ENSG00000233108, NEK10, DMKN, ENSG00000238141, RHOBTB3,
TSR1, AP002433.1, ZKSCAN8, DGAT2L7P, IFT20, PPP2R2A, MYH10, SLC26A2, LINC00652, PRMT9, PRXL2AP1, OXSR1, C6orf120, ENSG00000282728, ERGIC3, MARCHF4, COA3, HR, ZNF384, CCDC194, ZNF892, APPL1, CYMP-AS1, CDC45, AC026691.1,
ZNF248, ARRB1, ENSG00000248456, ZBTB21, ENSG00000280916, LXN, SELENOK, CD24, ATP6V1G2-DDX39B, HLA-L, AP001107.3, AL132712.1, SPTBN4, ENSG00000275834, RNVU1-31, TAF12, NEMP2-DT, ZNF646, ENSG00000226964, GRAMD2A, PALLD, KRTAP3-4P, TGM2, ZCCHC8, HDAC2,
ENSG00000176700, ZDHHC1, SFR1, MAP2K2, ENSG00000273155, ECRG4, MIR320A, AL139035.1, AC092067.1, MKRN4P, ENSG00000279567, SLAIN2, IRAK4, SNORD114-21, ENSG00000266202, YLPM1, COL25A1-DT, CPA1, TMEM183A, HMGCS2, ANAPC13, SLCO2B1, ENSG00000268230, KBTBD13, ENSG00000271284,
FCGR1BP, ENSG00000262587, CRTC3, TMBIM4, SMIM7, ZBED5, H3P1, FAM131B-AS2, SPON2, ENSG00000280426, EGFL8, SSNA1, NDUFAF7, EMC10, MAP2K5, PRAG1, FRMD1, MIR3147, ENSG00000230607, BMPR1A, CTXN2, CFAP221, PPP1R35, HPCAL4, LOC105369187,
ENSG00000223495, SLC25A43, EXOC6, COXFA4, ARLNC1, LPIN2, ZNF816, ENSG00000281010, ENSG00000276185, LINC02920, SUGT1P1, ITGB1, NRL, UBN2, ENSG00000256591, BLTP2, TMEM121B, MAPK8, CDK11B, AP001496.2, ENSG00000277465, LNCTAM34A, KRT8, ENSG00000205534, SLC9A2,
DENND5B, LINC01960, ENSG00000258072, BCL2L13, MGAT5B, SALL2, ACTN1, ATP5MJ, SNHG15, RNU6-142P, AL034428.1, ENSG00000256825, AC117386.1, FXYD7, ERLN, GSX1, SLC38A1, ENSG00000271880, COX11, CSAG1, ENSG00000263096, LSP1, ALAD, HSPA9, USP15,
ENSG00000242073, ALAS1, SNORA73A, NRSN2-AS1, ERCC2, ENSG00000272647, AL138767.1, AGPAT3, MIR3188, PPM1H, HNRNPU, CFAP68, PELATON, SOX9, FAM43B, AC087286.4, LOC105370024, SERTAD3-AS1, FCAMR, MIR1302-7, HOXA9, TUBB2B, TFAP2E-AS1, ENSG00000231100, RPLP1,
AC103564.1, TIPIN, APOBEC3H, GALNT10, ENSG00000230201, TANGO6, TNPO2, ENTPD8, LOC124904890, LRRC10B, CWC15, TRABD, SS18, ENSG00000272502, CASKIN2, RGMB, SPTBN5, RNU6-1084P, CACNB1, ATF6, TUFT1, ENSG00000267239, IGFBP5, NUP50-DT, LINC01409,
AP001178.1, ELN, PHF12, SPACA5, SNORD48, AL357314.1, ARMH1, AC048383.1, NFKBIZ, MSL3, ENSG00000212380, ACE, ENSG00000235214, ASPG, ATG4D, SEMA6D, EFR3A, AC012368.1, TMEM186, LYRM9, ARMCX5, OCSTAMP, OTUD1, CATSPER1, DGKQ,
SPP1, TOX-DT, C3, KIF1B, RNGTT, FSD1L, MED13, METTL1, NUGGC, AC009570.1, ENSG00000259100, RDH11, C19orf38, BMP1, ZHX1, TRGV8, ROR1-AS1, ENSG00000236894, DIO2, RBM43, GGA1, ATF2, ENSG00000267452, AL360012.1, ANO3,
ARHGEF25, BFAR, LINC00472, SSBP1, AKAP19, LINC00513, RPRD2, ENSG00000234928, MRPS22, SLC25A30, AL513314.2, TRIM47, AC010542.2, LINC00706, ZNF71, GNAT2, CHORDC1, C3orf38, MED20, MEGF9, STEAP2, SPATA31H1, CYB561D2, ZBTB39, RABL3,
AL445685.1, HEXD, ATPSCKMT, AC091212.1, MAPK10, LOC100419293, MTARC2, ENSG00000254427, LIPT2-AS1, SLC25A28, RNA5SP429, LINC02789, CHD9, HELZ, FOXL1, SERINC3, KPNA1, ENSG00000254119, SERPINB1, FZD4-DT, NAA40, BARHL2, TRADD, ATP6V0E2, RPL30P12,
TRBV24OR9-2, CELF2, MIR3195, ENSG00000224565, TRAF2, CDCA7, SLC25A38, TMEM204, TESK1, LRRD1, ELOBP3, MGAM2, GPX1, AL592166.1, AC112187.3, AL359643.2, IGLV1-44, LOC124905119, SORBS1, BCAP31, PRDM1, HSPH1, SKIC3, C11orf24, HSPD1P12,
JTB, LOC124904695, ENSG00000256028, EVC, LOC102724159, LINC01126, DRAM1, UBE2V2, FAM89B, ENSG00000278144, MRPS24, PLTP, RHOJ, PTPN23-DT, MPDU1, TMCC2, ZNF213, LERFS, COLEC12, ZNF672, MPO, ARID5B, AC026191.1, YIPF4, ENSG00000244361,
NKRF, TGIF1, LINC03002, LPCAT1, ASAH2B, CCL27, CNPY2, ENSG00000235901, ENSG00000231188, FSAF1, PRRC2A, MBP, GANC, RNASE9, MBOAT1, COX6C, GEMIN7, G3BP1, ENSG00000180071, LYAR, CCAR1, PROCA1, CAMK1, FP325332.1, ENSG00000260404,
HACL2, IRS2, ENSG00000258288, COX14, POLR2J2, NUDT19P5, PTPRD-DT, ENSG00000237637, RPS3AP34, FBN3, SLC44A2, LOC124904048, GPD1L, NSUN4, BTBD16, NPR3, PTGFRN, ENSG00000227038, TNFRSF10A-DT, RFX2, DEGS2, GABRB2, CEP104, UBE2B, SNX19,
EPN2-AS1, TRIB3, ZNF583, FOS, CD58, AC113189.3, ENSG00000263020, TXNDC12, LINC02387, AP1S2, DDX5, TBCC, JAG2, PKM, IVL, DENND5A, POLR2F-AS1, RAP2C-AS1, ENSG00000237978, ENSG00000235060, ENSG00000267385, BHLHE40-AS1, MORC2-AS1, FBLIM1, ATOH8,
SMARCA2, RNU4-33P, PCED1A, LOC107985688, UBE2K, THAP8, GTF2E1, STK3, SLC25A53, KTI12, KIF2C, PCBD2, BATF2, DHX37, TNRC6C, ENSG00000251537, ATP5PF, NUTM2A-AS1, RPL29P34, ACOT9, RPS19BP1, ALOXE3, RAB13, ADRA2C, SCARNA20,
RANBP2, AP005482.2, H2AC21, AKAP3, PCSK7, NOL4L-AS1, CFAP45, CPT1B, ERC2, DOCK7-DT, PTPRM, SON, AARS1, PRXL2B, ENSG00000283117, MTND5P11, ZNF543, AL627171.1, RPL23, UBQLN4, ATP1B3, SLC38A10, PYROXD1, AC007780.1, LINC01446,
ENSG00000254054, SYNPO2, ENSG00000237276, ADAP2, ENSG00000257953, GUCY1B1, RASSF4, RPS5P5, TOMM6, ENSG00000264031, LZTFL1, AC040170.1, RPL31P7, PFDN4, AC097358.2, ENSG00000282996, GCNT3, RTBDN, FKTN, KRT18, ENSG00000233270, ZNF550, CDR2L, ENSG00000272969, PI4K2B,
ZDHHC20, SUB1, ENSG00000249846, STT3B, ENSG00000260479, GAPT, DYNLT3, C4orf51, TRAJ11, AC079305.3, ENSG00000256632, AC245140.2, FAM86KP, DAAM1, HOOK2, PACSIN2, CCDC88C, PBX2, SPECC1-DT, VWCE, ENSG00000241641, NELFE, LINC01480, SOCS6, GDF5,
SLC41A3-AS1, RPS16, CCSER2, SCLY, UBTF, ENSG00000264058, CYP46A1, ST6GALNAC3, PHAF1, MISFA, PEX2, AC145285.2, SPI1, DIMT1, RNA5SP240, FCGR1CP, RRAGA, FAR2, BASP1-AS1, MIR548AE2, PDGFA-DT, ENSG00000223884, ADAMTS7P3, AC120024.1, SFRP4,
AC005332.6, NUP54, GOLGA7, SLFN12, STK26, BRD9, RPS2, MITD1, ENSG00000279140, ETFBKMT, LOC124903595, LURAP1, AL020997.2, ARAP1, SIGLECL1, AL137071.1, MTATP6P30, SLC35H1, APBB1IP, HOXA10-AS, RNF17, AHR, LINC01152, GRAMD4, TEX264,
TRMT5, AC078909.1, ORC6, CCDC186, PPP1R12C, LINC00861, ZNF697, UQCRB-AS1, AC108134.3, PRKG1-AS1, RN7SL784P, CD80, NUP62CL, JTB-DT, TNFAIP3, C12orf75, AC005759.1, PKP3, KCNT2, ACAP2, TOB1, PPP3R1, NPC2, SYNGR3, RECQL5,
SGSM1, AC008799.2, RN7SL478P, STAU2-AS1, ENSG00000273724, SLC9A8, LOC124902013, FREY1, SPATA17, DKK2, ZFR, H2BC8, TIGD5, TMEM9, FBXO34-AS1, GPM6A, GPR143, ENSG00000212978, RN7SL307P, ENSG00000271853, MID1, MILR1, ENSG00000198948, ENSG00000267261, PCGF1,
ARHGAP5, ENSG00000226472, EIF2B2, NOX4, EPS15-AS1, AC084871.1, ENSG00000235617, SKA1, PLSCR1, ZMIZ1-AS1, WDSUB1, ENSG00000280302, ANKRD20A5P, CENPW, HUNK, AC006299.1, PNPLA7, AC005618.1, BRD10, MALT1-AS1, ENSG00000254732, MTND5P2, AC115618.1, AC096920.1, SDK1-AS1,
GCSIR, RFX8, GUCY1B2, ENSG00000233203, APTR, ENSG00000239500, USP1, NYAP2, RN7SKP92, BMPER, CASP1, CMC1, DPY19L1, PTP4A3, ENSG00000272822, TGILR, ZFP1, MIR3661, CD101-AS1, ENSG00000178882, ZNF254, ENSG00000267654, ENTPD7, TUBG1P, TMEM68,
GDPD1, ENSG00000264772, DLL4, EEIG1, WNT11, ZNF205, ENSG00000260861, ABRACL, ATXN3, DAGLB, DOCK10, TRIM24, RFX6, COMMD6, CALCB, ABTB3, AC112219.2, RPL37A, MGLL, ENSG00000268869, TIMM10, CTNNAL1, MIR3663, RBM12, PAQR8,
CTPS2, ABLIM1, RGS16, RN7SKP281, FABP3, ENSG00000268870, SLC8B1, MIR4281, FKBP9, ANKZF1, NAXD, ENSG00000258924, ZNF517, ENSG00000269095, NDUFA3, ZNF30, MKI67, GAS2L1, DNAJC14, GLYR1, LOC107986277, SLC12A4, ENSG00000234350, KLHDC3, PXMP4,
RBM24, AP003419.3, ZNF621, MTA1, TOM1, FGF20, EBP, LOC124904642, NDUFB9, MIR3190, GPRIN1, SUMO2, INF2, C19orf12, RRP12, NFKB1, FAM21EP, POLM, AC018557.1, ATP6V0E1, PDE2A-AS1, SMC3, TASP1, MVB12A, CCL3,
SLC27A1, APOL3, BTBD2, JRKL, ATF7-NPFF, ENSG00000277941, SPOCK1, MEST, MIF4GD-DT, ENSG00000212541, RPS15A, AL121989.1, MBNL2, ARPC5, USP8, KPNA7, U2AF1, NCBP2, S100Z, DPH3, GMFG, C9, KANSL2, GPX8, SDHD,
ACAD10, ALKBH1, IRF9, RPS20P29, CD74, MIR3178, TMEM169, BUD23, TOMM40, CNTF, SAMD11, AP4E1, RNU6-784P, B3GNT4, SPR, PRPF38B, MAP3K21, WNK1, IGLV1-51, ENSG00000183122, VIM, ENSG00000279957, ZSCAN31, TRAPPC8, MIR591,
ENSG00000266844, CHRM1, RNU6-1, ANKRD13C-DT, ZNF503, CUX2, IL17RD, CAPN13, TMEM127, KNTC1, ESAM-AS1, KIAA1549, LTV1, WRN, ADGRA3, AC079174.1, UBA6-DT, ENSG00000216813, GPX4, MSMO1, SLC4A5, YBX3, JKAMP, TRIM28, APOBEC3D,
SYNJ2BP-COX16, RNY3, RAG2, EXTL3-AS1, ADPRM, TEKTL1, GNG10, TGFBI, NLRC3, GTF2H2C, NHS, SMIM36, CCNG2, AC026803.1, LAMA2, LOC101929106, CPT2, OXTR, SLC34A1, ENSG00000283515, ENSG00000256248, CD79B, EFCAB6, HARBI1, ITPRIPL2,
PCDHB16, RAB6A, ACOX3, ZNF688, LGALS8, Z99774.1, MYOZ1, CCDC92B, CFAP418, ENSG00000213904, IDUA, ENSG00000257894, RAB3GAP2, TRAPPC5, AL137856.1, ZNF423, CITED2, ENSG00000243501, RBM19, LOC124902860, LINC02391, ENSG00000283430, TLDC2, SRSF8, NT5DC4,
CYB561, ESYT2, ILRUN, TP53TG5, EPHX4, MXI1, AC004908.2, TAX1BP1, STARD10, AC103724.3, ENSG00000230124, ENSG00000259425, MIR199B, AL161668.1, CHD2, ENO1-AS1, TIGD7, SNORD116-30, MTCO1P15, ATRX, RNA5S12, ACADS, EPN1, LINC00868, LINC02028,
ALG1, CCDC74B, P3H1, CHADL, AL354861.2, ENSG00000228169, MAPK3, AGXT, MAFK, CENPV, E2F2, LRRN4CL, SCML2, NGF-AS1, ID2-AS1, WDR83OS, CALR3, PIK3IP1, MAHAC, STX16-NPEPL1, ENSG00000246250, CTTNBP2NL, ENSG00000259288, ASTE1, SLC25A33,
SPATC1, CXXC4, RPEL1, MAP2K3, GLIS2, SPHK2, NIT1, TJP2, SNX30, MBD3L1, ENSG00000236848, HSD17B10, SLC43A2, PRDM4, SEMA5A, ENSG00000183586, DENND11, MIR4513, RAB24, REXO5, ZMYM5, RBM5, CFL1P1, ENSG00000249378, AC090409.1,
ENSG00000272869, HCG27, CTNNA1, FAM120B, SS18L2, SLC12A9, PSMG3, GOSR2, PCK2, PER1, RAB3B, RCC2, CDH10, RPL18P5, PRSS27, H2BC11, ASIC1, HMGXB3, TAF6L, FNDC3B, CEND1, AC008438.2, AC009093.4, ZNF639, KCNK4-CATSPERZ,
IL17RB, DDIT4, AP001107.5, UBA52, AC063926.1, PWWP2B, EML5, CALM2, RTRAF, SPATA7, TLX2, LINC01505, FBXO10, FADS6, ERLIN1, ALYREF, HYMAI, ATN1, AC068790.6, SYT4, F7, LOC105373974, FAM53A, CD300LB, LGR6,
ENSG00000225808, PMAIP1, FAM117B, TRAJ60, CYP4B1, LPCAT4, SNORA40, TMEM11, DOT1L-AS1, NDUFA13, SLC25A10, CLP1, ENSG00000235166, DCAF8, XXYLT1-AS2, SERPINA9, USF1, NINJ2-AS1, MIR99AHG, TMEM132E-DT, CHMP7, GLTPD2, ERCC6L, TAGAP-AS1, ENSG00000203761,
COG4, EBF3, MAPKAPK3, CFAP73, H3P42, ELP6, EMBP1, LINC03036, NHP2, AP002812.3, KCTD3, FERRY3, CLINT1, UGP2, DEF6, PRXL2A, PGBD5, PANX1, DNAH6, ZNF865, ZNF594, PCMT1, ENSG00000279621, VPS36, CTBP1-AS,
TUBGCP4, GSTCD, RMC1, ENSG00000226864, LOC105370921, GART, SLC25A13, SET, RPL14, ATP6V1E2, GSKIP, DIO1, UQCR11, C1orf162, KRTAP4-2, PFKFB4, DEAF1, KLC2, NIN, UBIAD1, LDLRAD3, JCHAIN, EIF5A, GATAD2B, ENSG00000253299,
ENSG00000267416, CKS1B, FER1L5, ARL1, DDX59, ZNF674, EEF1A1P23, GTSE1-DT, ARPC1B, MAPK9, NMT2, MEX3B, SLC15A4, POGLUT1, RBP5, MSR1, RAB39A, LOC105376805, ANKRD1, CLN3, SLC38A11, TSPAN5, ARRDC1-AS1, PAH, AC008764.7,
AMN1, SLC23A1, FAM20C, ASS1, VIPR1, PI4KA, GRHPR, CTPS1, CLUHP3, NPAS1, NEU1, AC079988.1, ZNF385C, SHBG, ATP11B, EIF1, HDGFL3, MYL11, MGST3, ENSG00000256514, AC012358.3, LOC124900263, THOC1, RN7SL736P, ZKSCAN8P2,
AL360267.1, GCNT1, STX10, ENSG00000258982, MIR4729, ENSG00000273948, RABL2B, BYSL, LOC124908064, P2RY14, RNF167, F2, NCAM1-AS2, CLDN16, AL354707.1, PNCK, SMCO4, SH3BGRL, RAET1G, H2BC6, AC073957.1, ZNF441, LOC124904154, PPP4C, PIGP,
ENSG00000268157, LOC124903422, POLR2M, CCDC136, RAPGEF3, RUSC1, RNF180, ASNS, HNRNPAB, YWHAZ, CEP83, NUPR1, NBPF15, AC099314.1, TIAM2, TENM4, ITFG1, SACK1H, SSTR5-AS1, IGHD6-13, AXIN2, AP000317.1, RNU5B-1, MTERF3, ENSG00000276141,
FBXL3, ARHGAP9, ATXN2, ENSG00000233766, TRPM7, SRGN, AP2M1, COMT, TTPAL, LINC01844, VPS33B, PRXL2C, P2RY12, HSDL1, AL353747.2, LINC00857, PLCD1, TUBA3FP, SNORD84, DOC2A, SLC22A5, LTB4R2, ENSG00000225511, ENSG00000271437, TEX15,
UQCRB, CCDC24, ENSG00000279591, GPC6, FGF14-IT1, FBXO8, SH3BGRL2, AP001972.4, SELL, EDNRB, KLRG1, TGFB1, FANCA, AL592402.1, AL158832.1, PRPSAP2, SIDT1, ENSG00000145391, HOOK1, ENSG00000205414, ENSG00000261717, FAM161B, KIAA0753, SCARF2, ENSG00000279326,
TSPYL5, SLC25A26, AIM2, ENSG00000253653, PLEKHA6, ENSG00000232807, MCFD2, ZNF436, GRK3-AS1, DSP, AIMP1, PPP1R18, AP005264.1, OPA1, NPY2R, DIAPH1-AS1, SLC30A6, FSBP, VSTM2L, GPR20, POR, MYCBP2, CARHSP1, ENSG00000262408, ITPKB-IT1,
TXLNB, MAFF, LINC01315, TMPO-AS1, HSD17B6, MNX1, MS4A7, LOC105372558, LTBP4, MDM4, CC2D2B, CDK18, DDX24, ENSG00000224579, PTCH2, FDXR, WDFY3, CCDC28A, STXBP6, ENSG00000250678, BMP8A, LRIF1, ENSG00000254010, SLC25A6P1, LOC390332,
PANK3, CAMKV, CCND1, ENSG00000226886, ENSG00000234193, CCM2L, PLVAP, AC084018.1, ULK3, WSB1, PPIG, TNKS, P2RY1, ENSG00000235497, RN7SL692P, SERPINA1, VESTAR, GLRA2, TOP1MT, RRP8, LINC00957, ENSG00000224786, ENSG00000246263, STAP1, AC022167.1,
RBPJ, PHACTR2, ENSG00000267750, SCYL1, LINC01270, GCC2, AC079834.2, KLHDC10, ZBTB44, CP, AC068446.2, BMAL2, RPL10P15, AL035541.1, EME1, LRP4, ENSG00000240790, LACTB2-AS1, MIR4479, MARVELD1, PSMB7, ENSG00000215440, ENSG00000278987, SPOCK2, THBS3-AS1,
DDX21, FAF2, ANXA6, CCDC149, TACR2, MIR6124, MIR4780, PI16, SGPP1, MEF2A, FAF1-AS1, SYNC, PSMD10, MAPKAP1, CCN3, NICN1, AF111169.2, SERTAD3
